# drinking behavior

Organism: Gallus gallus
Source: Gene Ontology annotations
Aspect: biological process
Evidence codes: IEA electronic annotation; IMP mutant phenotype; ISS sequence or structural similarity

The specific behavior of an organism relating to the intake of liquids, especially water.

Genes annotated directly (3):
- EN1 (engrailed homeobox 1): involved in, IEA
- ADCYAP1 (adenylate cyclase activating polypeptide 1): involved in, IMP PMID:15518899
- TMEM63B (transmembrane protein 63B): involved in, ISS; IEA

Identifier: GO:0042756
Synonyms: drinking behaviour
Parent terms: is a feeding behavior
